Organism: Homo sapiens
Source: miEAA, NPInter mature

microRNAs (123):
hsa-miR-101-3p, hsa-miR-105-3p, hsa-miR-1178-3p, hsa-miR-1179, hsa-miR-1200, hsa-miR-1206, hsa-miR-1227-3p, hsa-miR-1229-3p, hsa-miR-1248, hsa-miR-125a-3p, hsa-miR-125b-1-3p, hsa-miR-1261, hsa-miR-1278, hsa-miR-139-3p, hsa-miR-144-3p, hsa-miR-145-3p, hsa-miR-146a-3p, hsa-miR-146b-3p, hsa-miR-151a-3p, hsa-miR-153-3p, hsa-miR-16-1-3p, hsa-miR-16-2-3p, hsa-miR-181a-3p, hsa-miR-181b-5p, hsa-miR-181c-3p,
hsa-miR-181d-5p, hsa-miR-186-3p, hsa-miR-18a-3p, hsa-miR-18b-3p, hsa-miR-195-3p, hsa-miR-19a-3p, hsa-miR-19b-2-5p, hsa-miR-204-5p, hsa-miR-205-3p, hsa-miR-211-5p, hsa-miR-2115-3p, hsa-miR-223-3p, hsa-miR-297, hsa-miR-302a-3p, hsa-miR-302b-3p, hsa-miR-302c-3p, hsa-miR-302d-3p, hsa-miR-3074-3p, hsa-miR-30a-3p, hsa-miR-30b-3p, hsa-miR-30c-1-3p, hsa-miR-30d-3p, hsa-miR-30e-3p, hsa-miR-31-3p, hsa-miR-3120-3p,
hsa-miR-3123, hsa-miR-3143, hsa-miR-3146, hsa-miR-3148, hsa-miR-3201, hsa-miR-33b-3p, hsa-miR-342-3p, hsa-miR-361-3p, hsa-miR-369-3p, hsa-miR-371a-3p, hsa-miR-373-3p, hsa-miR-374a-3p, hsa-miR-374b-3p, hsa-miR-374c-5p, hsa-miR-376a-3p, hsa-miR-376b-3p, hsa-miR-376c-3p, hsa-miR-378a-3p, hsa-miR-410-3p, hsa-miR-421, hsa-miR-4262, hsa-miR-4282, hsa-miR-4287, hsa-miR-4303, hsa-miR-4310,
hsa-miR-4319, hsa-miR-432-3p, hsa-miR-4324, hsa-miR-4329, hsa-miR-448, hsa-miR-452-3p, hsa-miR-4735-3p, hsa-miR-493-3p, hsa-miR-513b-5p, hsa-miR-513c-5p, hsa-miR-514b-3p, hsa-miR-515-3p, hsa-miR-519e-3p, hsa-miR-520g-3p, hsa-miR-520h, hsa-miR-539-5p, hsa-miR-543, hsa-miR-544b, hsa-miR-545-3p, hsa-miR-548a-3p, hsa-miR-548e-3p, hsa-miR-548f-3p, hsa-miR-548k, hsa-miR-548t-5p, hsa-miR-552-3p,
hsa-miR-570-3p, hsa-miR-577, hsa-miR-578, hsa-miR-579-3p, hsa-miR-580-3p, hsa-miR-582-3p, hsa-miR-587, hsa-miR-589-3p, hsa-miR-616-3p, hsa-miR-628-3p, hsa-miR-636, hsa-miR-655-3p, hsa-miR-656-3p, hsa-miR-664a-3p, hsa-miR-6835-3p, hsa-miR-7-1-3p, hsa-miR-7-2-3p, hsa-miR-802, hsa-miR-877-3p, hsa-miR-885-3p, hsa-miR-888-3p, hsa-miR-890, hsa-miR-944

microRNA set: FBXL3
